Organism: Mus musculus
Source: Gene Ontology annotations
Aspect: biological process
Evidence codes: IMP mutant phenotype; ISO sequence orthology

Genes annotated directly (1):
- Ddi2 (DNA-damage inducible protein 2): acts upstream of, IMP (has target start location external side of plasma membrane; has end location cytoplasmic side of plasma membrane; has input cytidine; occurs in intestine; has target start location external side of plasma membrane) PMID:22492015; ISO

GO term: negative regulation of nucleoside transport
Any process that stops, prevents, or reduces the frequency, rate or extent of the directed movement of a nucleoside into, out of or within a cell, or between cells, by means of some agent such as a transporter or pore.
Identifier: GO:0032243
Synonyms: down regulation of nucleoside transport; down-regulation of nucleoside transport; downregulation of nucleoside transport
Parent terms: is a negative regulation of nucleobase-containing compound transport; is a regulation of nucleoside transport
Regulates: negatively regulates nucleoside transport
